PYRENE
Homo sapiens, DSigDB

Evidence: ChEMBL activity

Targets (1):
- HSD17B10 (hydroxysteroid 17-beta dehydrogenase 10): Potency 31622.8 nM
